GO term: peroxynitrite reductase activity
Species: Rattus norvegicus
Database: Gene Ontology annotations
Description: Catalysis of the reaction: [protein]-dithiol + ONOO- = [protein]-disulfide + NO2- + H2O.
Identifier: GO:0072541
Synonyms: peroxynitritase activity
Parent terms: is a peroxidase activity
Aspect: molecular function
Evidence codes: ISO sequence orthology

Genes annotated directly (1):
- Prdx5 (peroxiredoxin 5): enables, ISO
